Organism: Homo sapiens
Source: ChEA3 tissue library, muscle
Content: genes co-expressed with the factor in samples of this tissue

Co-expressed genes (300):
ANAPC2, SZRD1, PDAP1, SETD1A, CDK11B, CHMP4B, RXRB, CCDC97, NAPA, CALM3, DNAJC11, DUS1L, AKT1S1, TELO2, GSK3A, TMEM109, CSNK1D, HNRNPUL2, SRP68, PRPF19, VPS37C, SLC35A4, PPIL2, TSR2, KPTN,
CDC37, GTF2H4, PTPA, SF3A1, PSMD3, CIZ1, SP2, PI4KB, HGH1, TAF6, SSNA1, CPSF7, FIZ1, ZFAND3, UBQLN4, USP21, MED24, SARS2, FBRS, TOLLIP, YTHDF1, ERCC3, RAB11B, CARM1, CTU2,
EMD, BRPF3, RABL6, CUEDC1, URM1, TBC1D13, TEX261, SYMPK, PMVK, FHIP2B, SLC2A4RG, GTF3C5, PELP1, REXO1, TAF15, UBALD1, ZC3H3, VAMP2, CUEDC2, ASCC2, DCAF15, EVI5L, BAG6, BOP1, CHERP,
EEFSEC, MAP2K7, HNRNPUL2-BSCL2, RING1, MED25, POLR2E, SCAF1, RAB7A, SDR39U1, TFDP1, UBTF, MEPCE, MYBBP1A, GNA11, PDLIM7, TSPAN17, SMYD5, PSMC5, NAA10, TAF6L, GTPBP6, ULK3, TAF1C, ZNF777, PYCR2,
NAXD, GRK2, FO538757.1, RNPS1, BABAM1, SF1, NPRL3, HMBS, HIRIP3, CCDC71, TRMT2A, TAB1, MTG1, CCDC22, CHMP1A, RBM42, PRCC, MLST8, CCDC106, MRFAP1, INO80E, MPND, UCK1, MAP2K2, ERAL1,
ZSWIM9, MED16, SGTA, SART1, ZNF319, SCRIB, SSU72, EDC3, SUPT5H, UBL7, NUP62, RMDN3, TRABD, AAMP, METTL13, PMPCA, MLF2, PRR12, RNF220, TESK1, PPP5C, FPGS, FBRSL1, FRS3, HDGF,
ZNF512B, MBD3, CHMP6, INTS11, RANBP3, PPP2R5D, RGL2, USP20, PAGR1, ULK1, ARF5, RALY, IQSEC2, GIGYF1, PIP4P1, CRTC1, RRAGA, SMPD4, PEX10, RSAD1, COPS7A, TWNK, SRF, ZER1, SH2B1,
ABCF1, EIF3C, ADRM1, PSKH1, TMEM94, COPS6, CCAR2, TRAPPC14, DLST, FLOT1, PFDN6, SLC41A3, CSNK1G2, PCIF1, IDH3G, RAB40C, SH3GLB2, SPATA2, INKA1, WDR45, FASTK, DDX28, SLC25A28, CNPPD1, REPIN1,
UBFD1, TBC1D25, DNAAF5, REXO4, HECTD3, PPP6R1, ABCD1, USF2, MRPL12, RAB11FIP3, CAPZB, ADAMTS13, SYVN1, TMEM86B, UPF1, INTS15, ZNF865, CIAO1, ERI3, UBQLN2, TUSC2, INTS1, NPEPL1, QDPR, CRTC2,
DNM2, WRAP73, TMUB1, FLOT2, DYNLL2, QTRT1, ZNF703, SHARPIN, RP11-274B21.4, PLEKHM2, RRS1, WASH7P, BUD23, SETD1B, RPA1, CAPN1, DELE1, KMT2B, PHF2, PEX14, CLASRP, ELAC2, WASH3P, RANBP10, BANF1,
FHIP1B, ZFYVE19, FAM234A, BCL2L12, PREB, ATG9A, VARS2, TBC1D17, CTDNEP1, GGA3, DGCR6L, ABHD17A, IRF2BP1, HSPBP1, POMGNT2, COASY, PPDPF, NOC2L, CNOT3, VPS4A, WIZ, HDAC10, BCL7B, MBD6, MAPK11,
GPKOW, TYK2, CDIP1, DEDD, KCTD2, KHSRP, GIT1, ARL8A, ZNF358, C11orf68, VPS39, GPATCH4, NHERF2, RP4-740C4.5, ELK1, MCAT, HSD17B10, CTDSP1, LRRC14, PSMF1, TATDN2, UBXN1, TMEM150A, ARMC6, ZDHHC5

Transcription factor: GLYR1 (glyoxylate reductase 1 homolog)
